Organism: Homo sapiens
Source: Enrichr library GO Cellular Component 2026
Set type: genes annotated to a Gene Ontology cellular component
Resource: http://www.geneontology.org/

Genes (84):
- ABCA3 (ATP binding cassette subfamily A member 3)
- ACP3 (acid phosphatase 3)
- ANXA1 (annexin A1)
- ANXA10 (annexin A10)
- ANXA11 (annexin A11)
- ANXA13 (annexin A13)
- ANXA2 (annexin A2)
- ANXA3 (annexin A3)
- ANXA4 (annexin A4)
- ANXA5 (annexin A5)
- ANXA6 (annexin A6)
- ANXA7 (annexin A7)
- ANXA8 (annexin A8)
- ANXA8L1 (annexin A8 like 1)
- ANXA9 (annexin A9)
- AP1B1 (adaptor related protein complex 1 subunit beta 1)
- AP1G1 (adaptor related protein complex 1 subunit gamma 1)
- AP1M1 (adaptor related protein complex 1 subunit mu 1)
- AP1M2 (adaptor related protein complex 1 subunit mu 2)
- AP1S1 (adaptor related protein complex 1 subunit sigma 1)
- AP1S2 (adaptor related protein complex 1 subunit sigma 2)
- AP1S3 (adaptor related protein complex 1 subunit sigma 3)
- APPBP2 (amyloid beta precursor protein binding protein 2)
- APPL1 (adaptor protein, phosphotyrosine interacting with PH domain and leucine zipper 1)
- AQP5 (aquaporin 5)
- AQP6 (aquaporin 6)
- ARRB1 (arrestin beta 1)
- ASPSCR1 (ASPSCR1 tether for SLC2A4, UBX domain containing)
- BAIAP2L2 (BAR/IMD domain containing adaptor protein 2 like 2)
- C2CD5 (C2 calcium dependent domain containing 5)
- CLCN3 (Cl-/H+ antiporter 3)
- DGKQ (diacylglycerol kinase theta)
- DYSF (dysferlin)
- ECE2 (endothelin converting enzyme 2)
- ENTPD7 (ectonucleoside triphosphate diphosphohydrolase 7)
- FER1L5 (fer-1 like family member 5)
- FMN2 (formin 2)
- GAD1 (glutamate decarboxylase 1)
- GBP1 (guanylate binding protein 1)
- GIPC1 (GIPC PDZ domain containing family member 1)
- GPER1 (G protein-coupled estrogen receptor 1)
- HTT (huntingtin)
- IYD (iodotyrosine deiodinase)
- LAMP5 (lysosome associated membrane protein 5)
- MREG (melanoregulin)
- MYO5B (myosin VB)
- NSG2 (neuronal vesicle trafficking associated 2)
- PIKFYVE (phosphoinositide kinase, FYVE-type zinc finger containing)
- RAB10 (RAB10, member RAS oncogene family)
- RAB11A (RAB11A, member RAS oncogene family)
- RAB11FIP2 (RAB11 family interacting protein 2)
- RAB21 (RAB21, member RAS oncogene family)
- RAB4A (RAB4A, member RAS oncogene family)
- RALA (RAS like proto-oncogene A)
- RIPOR1 (RHO family interacting cell polarization regulator 1)
- SGSM1 (small G protein signaling modulator 1)
- SH3BP5 (SH3 domain binding protein 5)
- SLC12A2 (solute carrier family 12 member 2)
- SLC26A6 (solute carrier family 26 member 6)
- SLC28A2 (solute carrier family 28 member 2)
- SLC2A4 (solute carrier family 2 member 4)
- SLC30A1 (solute carrier family 30 member 1)
- SLC30A2 (solute carrier family 30 member 2)
- SLC30A3 (solute carrier family 30 member 3)
- SLC30A4 (solute carrier family 30 member 4)
- SLC30A7 (solute carrier family 30 member 7)
- SLC39A13 (solute carrier family 39 member 13)
- SLC4A11 (solute carrier family 4 member 11)
- SLC75A1 (solute carrier family 75 member 1)
- SNX9 (sorting nexin 9)
- SPIRE1 (spire type actin nucleation factor 1)
- SPIRE2 (spire type actin nucleation factor 2)
- STING1 (stimulator of interferon response cGAMP interactor 1)
- STK26 (serine/threonine kinase 26)
- SYNJ1 (synaptojanin 1)
- TMEM184A (transmembrane protein 184A)
- TMEM67 (transmembrane protein 67)
- TRARG1 (trafficking regulator of GLUT4 (SLC2A4) 1 (gene/pseudogene))
- TRIM72 (tripartite motif containing 72)
- TRPM2 (transient receptor potential cation channel subfamily M member 2)
- VAMP5 (vesicle associated membrane protein 5)
- VOPP1 (VOPP1 WW domain binding protein)
- ZDHHC20 (zDHHC palmitoyltransferase 20)
- ZNRF2 (zinc and ring finger 2)

Gene list: Vesicle Membrane (GO:0012506)
